steroid Delta-isomerase activity
Arabidopsis thaliana, Gene Ontology annotations

Catalysis of the reaction: a 3-oxo-delta(5)-steroid = a 3-oxo-delta(4)-steroid.

Identifier: GO:0004769
Synonyms: steroid D-isomerase activity
Parent terms: is a intramolecular oxidoreductase activity, transposing C=C bonds
Aspect: molecular function
Evidence codes: IBA biological aspect of ancestor

Genes annotated directly (1):
- HYD1 (C-8,7 sterol isomerase): enables, IBA
